# regulation of ATP metabolic process

Organism: Homo sapiens
Source: Harmonizome dataset GO Biological Process Annotations 2025
Set type: biological process
Association: gene-biological process associations from curated gene annotations
Measurement: association by literature curation

Any process that modulates the frequency, rate or extent of ATP metabolic process. (Gene Ontology, GO_1903578)

Genes (16):
- ARL2 (ARF like GTPase 2)
- ATP5IF1 (ATP synthase inhibitory factor subunit 1)
- BEND3 (BEN domain containing 3)
- EIF6 (eukaryotic translation initiation factor 6)
- EP300 (EP300 lysine acetyltransferase)
- FIS1 (fission, mitochondrial 1)
- HIF1A (hypoxia inducible factor 1 subunit alpha)
- JMJD8 (jumonji domain containing 8)
- MAP4K2 (mitogen-activated protein kinase kinase kinase kinase 2)
- OGT (O-linked N-acetylglucosamine (GlcNAc) transferase)
- PRKAG1 (protein kinase AMP-activated non-catalytic subunit gamma 1)
- PRKAG2 (protein kinase AMP-activated non-catalytic subunit gamma 2)
- PRKAG3 (protein kinase AMP-activated non-catalytic subunit gamma 3)
- SLC2A6 (solute carrier family 2 member 6)
- SPHK2 (sphingosine kinase 2)
- ZBTB7A (zinc finger and BTB domain containing 7A)

Link: http://amigo.geneontology.org/amigo/term/GO:1903578
